Organism: Homo sapiens
Source: Gene Ontology annotations
Aspect: biological process
Evidence codes: IBA biological aspect of ancestor; IDA direct assay; IEA electronic annotation; IMP mutant phenotype; NAS non-traceable author statement; TAS traceable author statement

Genes annotated directly (24):
- ACTB (actin beta): involved in, NAS PMID:39321809
- AKAP9 (A-kinase anchoring protein 9): involved in, IMP PMID:19242490; IBA
- BLOC1S2 (biogenesis of lysosomal organelles complex 1 subunit 2): involved in, NAS PMID:15381421
- CCDC57 (coiled-coil domain containing 57): involved in, IDA PMID:32402286; IBA
- CCDC66 (coiled-coil domain containing 66): involved in, IMP PMID:35849559
- CLASP1 (cytoplasmic linker associated protein 1): involved in, IMP PMID:17543864; IEA
- CLASP2 (cytoplasmic linker associated protein 2): involved in, IMP PMID:17543864; IEA
- CPAP (centrosome assembly and centriole elongation protein): involved in, TAS PMID:11003675
- CSNK1D (casein kinase 1 delta): acts upstream of or within, IMP PMID:24648492
- GOLGA2 (golgin A2): involved in, IMP PMID:19242490; IDA PMID:26165940
- MZT1 (mitotic spindle organizing protein 1): involved in, NAS PMID:39321809
- MZT2A (mitotic spindle organizing protein 2A): involved in, NAS PMID:39321809
- MZT2B (mitotic spindle organizing protein 2B): involved in, NAS PMID:39321809
- RANBP9 (RAN binding protein 9): involved in, NAS PMID:12220523; TAS PMID:9817760
- SLAIN2 (SLAIN family member 2): involved in, IMP PMID:21646404; IBA
- SSNA1 (SS nuclear autoantigen 1): involved in, IDA PMID:34970964
- TPX2: involved in, IDA PMID:26414402
- TUBG1 (tubulin gamma 1): involved in, NAS PMID:39321809; IEA; IBA
- TUBG2 (tubulin gamma 2): involved in, IEA; IBA
- TUBGCP2 (tubulin gamma complex component 2): involved in, NAS PMID:39321809; TAS PMID:9566967; IEA; IBA
- TUBGCP3 (tubulin gamma complex component 3): involved in, NAS PMID:11694571; NAS PMID:39321809; NAS PMID:9566969; IEA; 1 more
- TUBGCP4 (tubulin gamma complex component 4): involved in, NAS PMID:10562286; NAS PMID:39321809; IEA; IBA
- TUBGCP5 (tubulin gamma complex component 5): involved in, IDA PMID:11694571; NAS PMID:39321809; IEA; IBA
- TUBGCP6 (tubulin gamma complex component 6): involved in, IDA PMID:11694571; NAS PMID:39321809; IEA; IBA

Genes annotated directly: involved in, IBA (6):
- HAUS2 (HAUS augmin like complex subunit 2)
- NDE1 (nudE neurodevelopment protein 1)
- NDEL1 (nudE neurodevelopment protein 1 like 1)
- NEDD1 (NEDD1 gamma-tubulin ring complex targeting factor)
- PCNT (pericentrin)
- SLAIN1 (SLAIN family member 1)

Complexes and other annotated entities (1):
- Gamma tubulin ring complex: involved in, NAS PMID:39321809

Further genes annotated to more specific terms (3):
- TPPP (tubulin polymerization promoting protein)
- NIN (ninein)
- CEP192 (centrosomal protein 192)

GO term: microtubule nucleation
The process in which tubulin alpha-beta heterodimers begin aggregation to form an oligomeric tubulin structure (a microtubule seed). Microtubule nucleation is the initiating step in the formation of a microtubule in the absence of any existing microtubules ('de novo' microtubule formation).
Identifier: GO:0007020
Parent terms: is a microtubule cytoskeleton organization; part of microtubule polymerization
Child terms with annotated genes: microtubule nucleation by microtubule organizing center (5)
